# hydro-lyase activity

Organism: Canis lupus familiaris
Source: Gene Ontology annotations
Aspect: molecular function
Evidence codes: IBA biological aspect of ancestor; IEA electronic annotation

Catalysis of the cleavage of a carbon-oxygen bond by elimination of water.

Genes annotated directly (3):
- ECHDC3 (enoyl-CoA hydratase domain containing 3): enables, IBA; IEA
- CA10 (carbonic anhydrase 10): enables, IBA; IEA
- L3HYPDH (trans-L-3-hydroxyproline dehydratase): enables, IBA; IEA

Genes annotated directly: enables, IEA (5):
CA1, CA11, ENOSF1, NAXD, TGDS

Further genes annotated to more specific terms (50):
- A0A8I3N1E7
- A0A8I3Q2T6
- A0A8I3Q7R7
- A0A8I3RUK5
- ACO1 (aconitase 1)
- ACO2 (aconitase 2)
- ALAD (aminolevulinate dehydratase)
- APIP (APAF1 interacting protein)
- AUH (AU RNA binding methylglutaconyl-CoA hydratase)
- CA12 (carbonic anhydrase 12)
- CA13 (carbonic anhydrase 13)
- CA14 (carbonic anhydrase 14)
- CA2 (carbonic anhydrase 2)
- CA3 (carbonic anhydrase 3)
- CA4 (carbonic anhydrase 4)
- CA5A (carbonic anhydrase 5A)
- CA5B (carbonic anhydrase 5B)
- CA6 (carbonic anhydrase 6)
- CA7 (carbonic anhydrase 7)
- CA8 (carbonic anhydrase 8)
- CA9 (carbonic anhydrase 9)
- CBS (cystathionine beta-synthase)
- CDYL (chromodomain Y like)
- CYP1A1 (cytochrome P450 family 1 subfamily A member 1)
- CYP1A2 (cytochrome P450 family 1 subfamily A member 2)
- ECHDC2 (enoyl-CoA hydratase domain containing 2)
- ECHS1 (enoyl-CoA hydratase, short chain 1)
- EHHADH (enoyl-CoA hydratase and 3-hydroxyacyl CoA dehydrogenase)
- ENO1 (enolase 1)
- ENO2 (enolase 2)
- ENO3 (enolase 3)
- ENO4 (enolase 4)
- FASN (fatty acid synthase)
- FH (fumarate hydratase)
- GATD1 (glutamine amidotransferase class 1 domain containing 1)
- GMDS (GDP-mannose 4,6-dehydratase)
- HACD1 (3-hydroxyacyl-CoA dehydratase 1)
- HACD2 (3-hydroxyacyl-CoA dehydratase 2)
- HACD3 (3-hydroxyacyl-CoA dehydratase 3)
- HACD4 (3-hydroxyacyl-CoA dehydratase 4)
- HADHA (hydroxyacyl-CoA dehydrogenase trifunctional multienzyme complex subunit alpha)
- HSD17B4 (hydroxysteroid 17-beta dehydrogenase 4)
- HTD2 (hydroxyacyl-thioester dehydratase type 2)
- IREB2 (iron responsive element binding protein 2)
- PCBD1 (pterin-4 alpha-carbinolamine dehydratase 1)
- PCBD2 (pterin-4 alpha-carbinolamine dehydratase 2)
- PTGIS (prostaglandin I2 synthase)
- TBXAS1 (thromboxane A synthase 1)
- UROC1 (urocanate hydratase 1)
- UROS (uroporphyrinogen III synthase)

Identifier: GO:0016836
Parent terms: is a carbon-oxygen lyase activity
Child terms with annotated genes: aconitate hydratase activity (3); carbonate dehydratase activity (16); cystathionine beta-synthase activity (1); enoyl-CoA hydratase activity (12); fumarate hydratase activity (1); methylglutaconyl-CoA hydratase activity (1); phosphopyruvate hydratase activity (7); porphobilinogen synthase activity (1); uroporphyrinogen-III synthase activity (1); 4-alpha-hydroxytetrahydrobiopterin dehydratase activity (2); GDP-mannose 4,6-dehydratase activity (1); dTDP-glucose 4,6-dehydratase activity (1); urocanate hydratase activity (1); cyanamide hydratase activity (2); (3R)-hydroxyacyl-[acyl-carrier-protein] dehydratase activity (2); glyoxalase III activity (1); 3alpha,7alpha,12alpha-trihydroxy-5beta-cholest-24-enoyl-CoA hydratase activity (1); methylthioribulose 1-phosphate dehydratase activity (1); ATP-dependent NAD(P)H-hydrate dehydratase activity (1); L-fuconate dehydratase activity (1); trans-L-3-hydroxyproline dehydratase activity (1); UDP-glucose 4,6-dehydratase activity (1); hydroperoxy icosatetraenoate dehydratase activity (4)
